Organism: Aspergillus nidulans FGSC A4
Source: Gene Ontology annotations
Aspect: biological process
Evidence codes: IEA electronic annotation

Genes annotated directly (2):
- trm8 (tRNA (guanine46-N7)-methyltransferase): involved in, IEA
- trm82 (putative tRNA methyltransferase): involved in, IEA

GO term: tRNA (guanine-N7)-methylation
The process whereby a guanine in a tRNA is methylated at the N7 position of guanine.
Identifier: GO:0106004
Parent terms: is a tRNA methylation; is a RNA (guanine-N7)-methylation
